integrator complex
Danio rerio, Gene Ontology annotations

A protein complex that stably associates with the C-terminus of RNA polymerase II and mediates 3'-end processing of small nuclear RNAs generated by RNA polymerase II.

Identifier: GO:0032039
Parent terms: is a nuclear protein-containing complex
Aspect: cellular component
Evidence codes: IBA biological aspect of ancestor; IEA electronic annotation; ISS sequence or structural similarity

Genes annotated directly (10):
- ints1 (integrator complex subunit 1): part of, IEA
- ints10 (integrator complex subunit 10): part of, IEA; IBA
- ints11 (integrator complex subunit 11): part of, ISS
- ints12 (integrator complex subunit 12): part of, IBA; IEA
- ints14 (integrator complex subunit 14): part of, IEA
- ints15 (integrator complex subunit 15): part of, ISS; IBA
- ints2 (integrator complex subunit 2): part of, IEA; IBA
- ints3 (integrator complex subunit 3): part of, ISS
- ints5 (integrator complex subunit 5): part of, IEA; IBA
- ints7 (integrator complex subunit 7): part of, IEA; ISS; IBA

Genes annotated directly: part of, IBA (4):
ints13 ints4 ints6l ints8
